Disease: abdominal obesity-metabolic syndrome 4
Species: Caenorhabditis elegans
Database: Alliance of Genome Resources disease annotations
Description: An abdominal obesity-metabolic syndrome that is characterized by obesity, hypertension, and early-onset coronary artery disease and that has material basis in heterozygous mutation in the CELA2A gene on chromosome 1p36.
Identifier: DOID:0080945
Synonyms: AOMS4
Parent terms: is a abdominal obesity-metabolic syndrome
Evidence codes: IEA electronic annotation

Associated genes (1):
- try-3 (Peptidase S1 domain-containing protein): implicated via orthology, IEA based on CELA2A (Hsa)
